Organism: Homo sapiens
Source: ChEA3 tissue library, prostate
Content: genes co-expressed with the factor in samples of this tissue

Co-expressed genes (300):
ERBB3, SCARB2, RP11-570J4.1, AC136616.1, IGHVIII-38-1, CBLN2, TSPY9, SLC6A10P, MAGEA11, RP11-294C11.3, HLA-DRB9, AC103563.2, OR4N4, CA10, AC171558.1, FAM30C, NOTCH2P1, PABPC5, RNASEH1P1, GATA2, FREM3, RP11-846F4.14, AC103563.3, DHRS2, RP11-1360M22.2,
IGHV7-40, RNASEH1P2, SHISA8, RP11-810K23.6, RP11-197B12.1, SNX18P14, TLE3, IGHV3-35, RP11-294C11.9, USP9YP33, RP11-294C11.11, TMTC2, RP11-570J4.2, FSTL5, ADAM6, CYP4F32P, PPM1H, TSPY7P, SOWAHD, IGHVII-44-2, PIK3R1, RP11-218E15.1, IGHVII-1-1, FZD3, ZNF725P,
TMED10, RP11-104C4.6, USP22, AC103563.4, OR4N3P, P4HB, AC008268.2, TBC1D16, APPL2, SLC25A15P4, ENTPD2, PRR36, TSPY4, CTXN1, CASKIN1, ID4, RP11-344E13.1, PCDHB5, IGHD3OR15-3A, IGHD3OR15-3B, ADGRL2, IGHV3-47, VSTM2A, NF1P6, PRSS30P,
USP9YP31, SRMS, BTNL2, SPEM1, PCDHB8, DSCR8, AIRE, ARFGEF3, ZNF595, ZNF664, USP9YP36, PCDHB13, ABCA3, AP001425.14, MESP1, MAZ, ALDH6A1, RP11-1109M24.12, MKRN4P, MRPL48P1, HOXB13, RP11-566K19.11, HOMER2P1, PLA2G12A, GRIA4,
CDY19P, IGHVIV-44-1, DSCR4, IGHD2OR15-2A, IGHD2OR15-2B, PCDHB2, PCDH7, CAMSAP3, MARCKSL1, RP11-67H24.1, LUZP2, MDK, GTF2IP6, OR4N2, ZNF737, PCDHB15, RP11-71B7.1, DOK6, CDH12, IGHVII-30-1, HID1, MIA3, GNAS, KCNK13, GTF3C1,
TPPP, CDY18P, PCDHB7, PRAME, PRSS8, OR4M2, PPDPF, PTMS, TSPY8, OR4Q1P, CDH18, GLYR1, SMCHD1, RP11-598D12.4, STEAP2, ZBTB7B, RTN4RL1, RWDD2A, IL17RD, ZNF734P, CAPN5, DYNLL2, MBTD1, VWA2, SECISBP2L,
DUSP8, CRACD, ACTR6, IGHVII-46-1, PLPPR2, RP11-548K12.4, GOLM1, CH17-60O17.6, TBX3, SLC30A4, ZNF682, FBXL16, TBL1Y, TCAF1, CTC-830E23.1, RP11-294C11.1, GOLGA6L16P, EDA, NCOR1P3, OR11K1P, MEX3A, ZNF652, DAZ4, ADAMTS1, FNBP1L,
LIG3, CDK19, IGHV3-42, TSPY10, OCLN, ERBB2, SEC23IP, RPL7AP69, RP11-294C11.8, IGHV3-33-2, DOC2GP, IGHVIII-20-2, ARMH4, CTC-360J11.4, RP11-1166P10.7, RFPL4A, GRHL2, CA8, GTF2IP8, SMAD9, ATOSA, AKT1, ZNF606, DSC2, MAPK8IP1,
SARAF, ERGIC1, NKX3-1, TET3, IGSF9, AC018696.1, AC000095.9, DUSP16, VN1R71P, AGPAT3, SLC39A6, ASCL1, GOLGA6L11P, ZNF736, PIP4K2B, AC006539.3, RBL2, SUFU, LRRN1, IGHV3-41, NCOR1P2, POLI, PPP3CA, B4GALNT4, CIPC,
TXNDC16, IGHVII-33-1, SHROOM3, SHTN1, PHF12, PPM1A, CCDC144NL, MCRIP2P1, PTPRF, SYNRG, PRKX, FRG1GP, COQ7, TP53INP1, UBXN2B, CXADR, ACACA, PODXL2, FASN, LPIN2, CTD-2533K21.3, HSD17B1P1, NF1P7, BCOR, MAGEA9B,
MARCHF6, CERS1, VPS37C, VN1R83P, PCDH19, FAM30B, SYNE4, CD276, OR8A1, DAG1, DENND11, CLSTN1, SETD7, TMEM25, TP53I11, DHX40P1, MGRN1, RTN1, USP7, PGRMC1, TOB2, HDHD2, SOCS7, RP11-548K12.8, KRABD2,
TC2N, MOAP1, PDE3B, EPM2AIP1, CBX2, EPHA6, UMODL1, GUCY1B1, MRTFB, XAGE1A, IGHVII-31-1, SEC16A, MAP7, SLC30A9, MXD4, NPIPB7, AJM1, MYO6, ZSCAN2, TAF4, UBP1, SPATA13, UBFD1, SPEM2, ZNF107

Transcription factor: FOXA1 (forkhead box A1)
